Phenotype: abnormal peritubular capillary endothelium morphology
Species: Mus musculus
Database: Mouse Genome Informatics, Mammalian Phenotype annotations of single-gene genotypes
Description: any structural anomaly of the thin sheet of endothelial cells along the basal lamina of renal tubular cells characterized by their attenuated shape and numerous regularly-spaced transcellular pores (aka fenestrae or fenestrations); the fenestrae of peritubular capillaries differ from the fenestrae of glomerular capillaries in that they are much smaller and possess a small overlying diaphragm
Identifier: MP:0011860
Parent terms: is a abnormal blood vessel endothelium morphology; is a abnormal peritubular capillary morphology

Genes whose perturbation gives this phenotype (2):
- Crim1 (cysteine rich transmembrane BMP regulator 1): Crim1<Gt(KST264)Byg>/Crim1<Gt(KST264)Byg> PMID:19776720
- Plvap (plasmalemma vesicle associated protein): Plvap<tm1.2Rvst>/Plvap<tm1.2Rvst> PMID:23237953
